# atrioventricular node cell development

Organism: Mus musculus
Source: Gene Ontology annotations
Aspect: biological process
Evidence codes: IMP mutant phenotype

The process whose specific outcome is the progression of an atrioventricular (AV) node cell over time, from its formation to the mature state.

Genes annotated directly (4):
- Bmpr1a (bone morphogenetic protein receptor, type 1A): involved in, IMP PMID:17998461
- Maml1 (mastermind like transcriptional coactivator 1): involved in, IMP PMID:21266778
- Nkx2-5 (NK2 homeobox 5): acts upstream of or within, IMP (results in development of atrioventricular node) PMID:19546853
- Tbx5 (T-box 5): involved in, IMP PMID:15289437

Identifier: GO:0060928
Synonyms: AV node cell development
Parent terms: is a cardiac pacemaker cell development; part of atrioventricular node cell differentiation
